Organism: Macaca mulatta
Source: Gene Ontology annotations
Aspect: biological process
Evidence codes: ISS sequence or structural similarity

Genes annotated directly (1):
- SULF1 (sulfatase 1): involved in, ISS

Further genes annotated to more specific terms (2):
- OSR1 (odd-skipped related transcription factor 1)
- CTNNB1 (catenin beta 1)

GO term: limb joint morphogenesis
The process in which the anatomical structures of a limb joint are generated and organized. A limb joint is a flexible region that separates the rigid sections of a limb to allow movement in a controlled manner.
Identifier: GO:0036022
Parent terms: is a anatomical structure morphogenesis; part of limb morphogenesis
Child terms with annotated genes: embryonic skeletal limb joint morphogenesis (2)
